Organism: Mus musculus (genes given as human orthologs)
Source: Harmonizome dataset MPO Gene-Phenotype Associations
Set type: phenotype
Association: gene-phenotype associations from phenotyping studies of knockout mice
Measurement: association by various assays depending on phenotype

Genes (109):
ZAP70 IRF1 PAPSS2 ERRFI1 CD44 CTLA4 MATN3 DUSP1 KIT NFKBIB LTBP3 KSR1 SOD3 PIK3CG PTPN6 CD200 PLAT TNFSF10 BGN SH3BP2 TACR1 C3 MEFV RASGRP4 CDKN1A
COMP IL27RA TIA1 PTGER4 ENPP1 F2RL1 NDST2 PDCD1 ATP7A CTSS IL6ST C1QTNF3 PGLYRP1 LGALS9B IFNGR1 AIF1 MMP9 IL1R1 PIK3CD TNFSF15 CLEC5A LTB4R2 MIR140 MYD88 FPR2
TNFAIP3 FFAR2 ANKH SMAD3 FCGR2B CD1D FCGR3A MMP3 FMOD ADAM8 F2 CHSY1 COL11A1 PLAU PTGS2 MMP14 FCGR2A CYTL1 NLRP3 PGLYRP2 MMP2 CFP CXCR2 GPSM3 ACAN
SYVN1 CD274 HSPG2 IL6 SOCS3 ALOX5AP ZFP36 TYROBP TNF ADAMTS5 PPARG IL1RN FCGR1A LTB4R CFB PTGS1 BMX DUSP2 PLCG2 PECAM1 TNFSF13 IGHM CD69 SELP SHARPIN
ASH1L TPSAB1 TLR4 NOD2 TYK2 LTA HYAL1 NEIL1 COL9A1

Gene list: joint inflammation
Link: http://www.informatics.jax.org/searches/Phat.cgi?id=MP:0002933
